# NADE modulates death signalling

Organism: Rattus norvegicus
Source: Reactome, Enrichment Map gene sets
Note: members projected from human orthologs

Genes (6):
Bex3, Casp2, Casp3, Ngf, Ngfr, Ywhae

Identifier: R-RNO-205025.1
